Organism: Aspergillus nidulans FGSC A4
Source: Gene Ontology annotations
Aspect: cellular component
Evidence codes: IBA biological aspect of ancestor

Genes annotated directly: part of, IBA (4):
ANIA_04358, ANIA_06825, ANIA_07311, ANIA_08828

GO term: TRAPPIII protein complex
A complex that functions in anterograde transport at the Golgi and also regulates autophagy. In yeast it includes at least the following subunits: Bet3 (as homodimer), Bet5, Trs20, Trs23, Trs31, Trs33, Trs85. TRAPPIII may include further, as yet undescribed, proteins.
Identifier: GO:1990072
Parent terms: is a TRAPP complex; part of Golgi apparatus
